Set: PLBD1-AS1
Species: Homo sapiens
Database: Enrichr library lncHUB lncRNA Co-Expression
Set type: genes whose expression correlates most with the named gene across public RNA-seq samples
Resource: https://amp.pharm.mssm.edu/lnchub/

Genes (100):
- ACSL5 (acyl-CoA synthetase long chain family member 5)
- ADAP1 (ArfGAP with dual PH domains 1)
- AKAP1 (A-kinase anchoring protein 1)
- ANKRD40CL (ANKRD40 C-terminal like)
- ANKS4B (ankyrin repeat and sterile alpha motif domain containing 4B)
- ANO9 (anoctamin 9)
- ASCL2 (achaete-scute family bHLH transcription factor 2)
- ATP10B (ATPase phospholipid transporting 10B (putative))
- ATP2C2 (ATPase secretory pathway Ca2+ transporting 2)
- B3GNT3 (UDP-GlcNAc:betaGal beta-1,3-N-acetylglucosaminyltransferase 3)
- BCL2L14 (BCL2 like 14)
- BCL2L15 (BCL2 like 15)
- BTNL3 (butyrophilin like 3)
- C5orf52 (chromosome 5 open reading frame 52)
- CALML4 (calmodulin like 4)
- CASP6 (caspase 6)
- CCL24 (C-C motif chemokine ligand 24)
- CDCA7 (cell division cycle associated 7)
- CDH17 (cadherin 17)
- CDK8 (cyclin dependent kinase 8)
- CDX1 (caudal type homeobox 1)
- CDX2 (caudal type homeobox 2)
- CEACAM5 (CEA cell adhesion molecule 5)
- CKMT1A (creatine kinase, mitochondrial 1A)
- CLDN7 (claudin 7)
- CLRN3 (clarin 3)
- COX19 (cytochrome c oxidase assembly factor COX19)
- CYP2S1 (cytochrome P450 family 2 subfamily S member 1)
- EFNA2 (ephrin A2)
- EPCAM (epithelial cell adhesion molecule)
- EPHB2 (EPH receptor B2)
- EPS8L3 (EPS8 signaling adaptor L3)
- ETHE1 (ETHE1 persulfide dioxygenase)
- ETS2 (ETS proto-oncogene 2, transcription factor)
- FAM3D (FAM3 metabolism regulating signaling molecule D)
- FERMT1 (FERM domain containing kindlin 1)
- FOXD2 (forkhead box D2)
- FUT3 (fucosyltransferase 3 (Lewis blood group))
- FUT4 (fucosyltransferase 4)
- FUT5 (fucosyltransferase 5)
- GMDS (GDP-mannose 4,6-dehydratase)
- GPA33 (glycoprotein A33)
- GPR35 (G protein-coupled receptor 35)
- GPX2 (glutathione peroxidase 2)
- GSKIP (GSK3B interacting protein)
- GUCY2C (guanylate cyclase 2C)
- HEPH (hephaestin)
- HNF4A (hepatocyte nuclear factor 4 alpha)
- HNF4G (hepatocyte nuclear factor 4 gamma)
- IL22RA1 (interleukin 22 receptor subunit alpha 1)
- ISX (intestine specific homeobox)
- LGALS4 (galectin 4)
- LLGL2 (LLGL scribble cell polarity complex component 2)
- LRRC66 (leucine rich repeat containing 66)
- MARS2 (methionyl-tRNA synthetase 2, mitochondrial)
- MEP1A (meprin A subunit alpha)
- MISP (mitotic spindle positioning)
- MNX1 (motor neuron and pancreas homeobox 1)
- MUC13 (mucin 13, cell surface associated)
- MYH14 (myosin heavy chain 14)
- MYO1A (myosin IA)
- MYO7B (myosin VIIB)
- NEK3 (NIMA related kinase 3)
- NOX1 (NADPH oxidase 1)
- NOXO1 (NADPH oxidase organizer 1)
- NR1I2 (nuclear receptor subfamily 1 group I member 2)
- PDSS1 (decaprenyl diphosphate synthase subunit 1)
- PHGR1 (proline, histidine and glycine rich 1)
- PIP5K1B (phosphatidylinositol-4-phosphate 5-kinase type 1 beta)
- PKP2 (plakophilin 2)
- PLBD1 (phospholipase B domain containing 1)
- PLEKHG6 (pleckstrin homology and RhoGEF domain containing G6)
- PLS1 (plastin 1)
- POF1B (POF1B actin binding protein)
- PPP1R14D (protein phosphatase 1 regulatory inhibitor subunit 14D)
- PRELID2 (PRELI domain containing 2)
- PRELID3B (PRELI domain containing 3B)
- PROSER1 (proline and serine rich 1)
- PRR15L (proline rich 15 like)
- R3HDML (R3H domain containing like)
- RNF43 (ring finger protein 43)
- RUBCNL (rubicon like autophagy enhancer)
- SATB2 (SATB homeobox 2)
- SLC26A6 (solute carrier family 26 member 6)
- SMAGP (small cell adhesion glycoprotein)
- SPIRE2 (spire type actin nucleation factor 2)
- SPMIP10 (sperm microtubule inner protein 10)
- SRPK1 (SRSF protein kinase 1)
- ST14 (ST14 transmembrane serine protease matriptase)
- TMEM150B (transmembrane protein 150B)
- TMEM238L (transmembrane protein 238 like)
- TMEM45B (transmembrane protein 45B)
- TMEM54 (transmembrane protein 54)
- TRABD2A (TraB domain containing 2A)
- TRIM15 (tripartite motif containing 15)
- TSPAN8 (tetraspanin 8)
- USH1C (USH1 protein network component harmonin)
- VIL1 (villin 1)
- XK (X-linked Kx blood group antigen, Kell and VPS13A binding protein)
- ZNF575 (zinc finger protein 575)
